cdks
Homo sapiens, Harmonizome dataset GeneRIF Biological Term Annotations

Set type: biological term
Association: gene-biological term associations from literature-supported statements describing functions of genes
Measurement: association by literature curation

Genes (27):
E2F1, PCNA, RB1, CHEK1, MYB, FBXO5, AURKA, SIRT2, ABL2, DLG1, RFC1, CDK6, MAPK7, AKR1B1, PRKAA1, CDC5L, CDK7, PIK3CG, DNMT1, ANAPC1, CDKN1A, CDKN1C, SPAST, CDK1, CDK2,
CDK9, AKT1
